Organism: Homo sapiens
Source: Harmonizome
curated annotations of genes with biological processes

pancreatic epsilon cell differentiation: RFX6
  The process in which relatively unspecialized cells acquire specialized structural and functional features of a pancreatic epsilon cell. A pancreatic epsilon cell is a cell in the pancreas that secretes ghrelin. (Gene Ontology, GO_0090104)
regulation of cholesterol transporter activity: APOA2, PPARG
  Any process that modulates the rate, frequency, or extent of cholesterol transporter activity. (Gene Ontology, GO_0060694)
response to high light intensity: SLC24A4
  Any process that results in a change in state or activity of a cell or an organism (in terms of movement, secretion, enzyme production, gene expression, etc.) as a result of a high light intensity stimulus. (Gene Ontology, GO_0009644)
actin filament branching: CORO1B
  The formation of daughter actin filament branches at an angle on the sides of preexisting mother filaments. (Gene Ontology, GO_0090135)
regulation of cap-dependent translational initiation: NCK1
  Any process that modulates the frequency, rate or extent of cap-dependent translational initiation. (Gene Ontology, GO_1903674)
trans-synaptic signaling by endocannabinoid: DAGLA, GRM5
fucose transmembrane transport: SLC5A1, SLC5A3
trans-synaptic signaling by trans-synaptic complex: IL1RAPL1, PTPRD
cytoplasmic translational termination: ETF1
positive regulation of ferrous iron binding: B2M, HFE
regulation of calcium ion binding: PLN, SLN
  Any process that modulates the frequency, rate or extent of calcium ion binding. (Gene Ontology, GO_1901876)
L-xylitol metabolic process: SORD
  The chemical reactions and pathways involving L-xylitol, a five-carbon sugar alcohol derived from xylose by reduction of the carbonyl group. It is as sweet as sucrose and is used as a noncariogenic sweetner and as a sugar substitute in diabetic diets. (Gene Ontology, GO_0051164)
medium-chain fatty acid catabolic process: ABHD1, ABHD2, ABHD3, ACADM, GLYATL2
  The chemical reactions and pathways resulting in the breakdown of any fatty acid with a chain length of between C6 and C12. (Gene Ontology, GO_0051793)
endonucleolytic cleavage involved in rRNA processing: BMS1, RCL1, SDE2, TSR1
  Any endonucleolytic cleavage involved in the conversion of a primary ribosomal RNA (rRNA) transcript into a mature rRNA molecule. Some endonucleolytic cleavages produce the mature end, while others are a step in the process of generating the mature end from the pre-rRNA. (Gene Ontology, GO_0000478)
protein localization to membrane raft: CAV1, CYP46A1, FLOT2, MYADM, RFTN1, ZDHHC2
  A process in which a protein is transported to, or maintained in, a location within a membrane raft. (Gene Ontology, GO_1903044)
mitotic DNA replication maintenance of fidelity: BRCA2
fatty acid derivative metabolic process: ACAT1, ALOX12, PTGR1
  The chemical reactions and pathways involving fatty acid derivative. (Gene Ontology, GO_1901568)
establishment of mitochondrion localization: MARK1, MYO19, NECTIN2
  The directed movement of the mitochondrion to a specific location. (Gene Ontology, GO_0051654)
regulation of hormone biosynthetic process: ARNT, DGKQ, EGR1, FFAR3, HIF1A, STC2
  Any process that modulates the frequency, rate or extent of the chemical reactions and pathways resulting in the formation of hormones. (Gene Ontology, GO_0046885)
animal organ maturation: FGFR3, GH1, MBTPS2, PAX2
  A developmental process, independent of morphogenetic (shape) change, that is required for an organ to attain its fully functional state. An organ is a tissue or set of tissues that work together to perform a specific function or functions. (Gene Ontology, GO_0048799)
melanocyte adhesion: KIT
  The attachment of a melanocyte to another cell via adhesion molecules. (Gene Ontology, GO_0097326)
histone H2B ubiquitination: RNF20, RNF40, UBE2E1
  The modification of histone H2B by addition of ubiquitin groups. (Gene Ontology, GO_0033523)
response to iron ion starvation: EIF2AK2, HFE
negative regulation of telomeric loop disassembly: TERF1, TERF2
regulation of apoptotic DNA fragmentation: BAX, CIDEA, DFFA, DFFB, IL6, ST20
  Any process that modulates the frequency, rate or extent of apoptotic DNA fragmentation. (Gene Ontology, GO_1902510)
protein localization to cytoskeleton: SACK1H
  A process in which a protein is transported to, or maintained in, a location within the cytoskeleton. (Gene Ontology, GO_0044380)
mast cell chemotaxis: CHGA, KIT, PIK3CD
  The movement of a mast cell in response to an external stimulus. (Gene Ontology, GO_0002551)
regulation of metanephric DCT cell differentiation: PAX2, PAX8
  Any process that modulates the frequency, rate or extent of metanephric DCT cell differentiation. (Gene Ontology, GO_2000592)
cellular response to manganese ion: ATP13A2, LRRK2, PRKN, SLFN14
  Any process that results in a change in state or activity of a cell (in terms of movement, secretion, enzyme production, gene expression, etc.) as a result of a manganese ion stimulus. (Gene Ontology, GO_0071287)
cell migration involved in mesendoderm migration: APELA
  The orderly movement of epithelial cells from one site to another that contributes to the migration of mesendodermal tissue. (Gene Ontology, GO_0090134)

Collection: GO Biological Process Annotations 2023
